# Citrullinemia

Organism: Homo sapiens
Source: Harmonizome dataset DISEASES Text-mining Gene-Disease Association Evidence Scores 2025
Set type: disease
Association: gene-disease associations from automated text-mining of biomedical literature
Measurement: association by text-mining

An urea cycle disorder that involves the accumulation of ammonia in the blood. (Human Disease Ontology, DOID_9273)

Genes (193):
SLC25A13 ASS1 SLC25A12 NAGS OTC ASL SLC25A15 CPS1 HMGCL ACAD8 ARG1 ABCB11 ATP8B1 HADHA ACADVL MMACHC SLC25A2 MAT1A FAH BCKDHB GCDH SLC22A5 PAH ARG2 HSD3B7
ACADM OAT ABCB4 PC SLC25A16 CPT2 SLC25A22 SPINK1 AFP DGUOK PCCB MPV17 GPT SLC25A37 USP53 ACADS AKR1D1 TJP2 GALT MYO5B GNMT SLC25A11 HLCS SLC25A10 AHCY
SLC25A20 GALK1 MCCC1 JAG1 SLC25A24 BCKDHA PCCA SLC25A53 GATM MCCC2 GPD2 SLC7A7 SLC25A51 SLC25A3 ABCC2 ATP7B CA5A SERPINA1 DCDC2 PPARA SLC10A1 KIF12 GALE SLC25A23 QDPR
TYR ADSL HADH NPC1 MTHFR MMUT MDH2 ALB CFTR VPS33B ACADSB NOTCH2 GPD1 SLC25A26 NPC2 NR1H4 MMADHC SLC25A52 SLC25A38 PCBD1 MPI SLC25A40 F2 SLC25A47 ETFDH
SLC6A8 POLG ADK ETFA SLC25A4 SLC25A29 VIPAS39 SLC10A2 SLC25A42 SLC51B SLC25A39 SLC25A44 SLC25A41 SLC25A25 DNAJC12 CAD UGT1A1 SLC25A1 GJB2 AGXT2 SLC25A19 CYP7B1 SLC25A35 SLC25A32 SLC25A18
SLC25A21 GGTLC3 TPK1 CYP27A1 GAMT SLCO1B3 UGT1A8 UGT1A10 L2HGDH MMAA UGT1A7 SLC25A31 UGT1A4 CBS UGT1A6 TPP1 PDHX BCAT2 BAAT SMAD9 CP SLC6A19 NALCN ECHS1 TMEM165
SUOX SLC7A2 UMPS TBCK SLC25A34 SMN2 SLC25A48 SLC25A30 DARS2 GGT1 ALDH5A1 TRMU CYP7A1 AGL ABCD4 SMN1 INS BCKDK FARSA NUS1 SLCO1B1 UNC80 ASPG TMEM70 GLUD1
UPB1 IDS SLC25A14 PDHA1 MPZL2 SLC25A43 TTR CS GALM NT5C3A AZIN2 TBC1D24 MLYCD SLC25A45 NADK2 ATP11C PDP2 IVD
